mmu-miR-3967
Mus musculus, Enrichr library miRTarBase 2017

Set type: experimentally supported targets of a microRNA
Resource: http://mirtarbase.mbc.nctu.edu.tw/

Genes (12):
Asap3, Atp2b1, C17ORF75, Cdc42ep3, Eno2, Fcer2a, Inka2, Plxna4, Rbbp4, Tmem234, ZNF449, ZNF780B
